Set: TG(14:0/18:2(9Z,12Z)/20:4(8Z,11Z,14Z,17Z))
Species: Homo sapiens
Database: Harmonizome dataset HMDB Metabolites of Enzymes
Link: http://www.hmdb.ca/metabolites/HMDB42536
Set type: metabolite
Association: protein-metabolite associations by manual literature curation
Measurement: association by literature curation

Genes (34):
- APOA1 (apolipoprotein A1)
- SLC27A1 (solute carrier family 27 member 1)
- APOC3 (apolipoprotein C3)
- PNLIPRP1 (pancreatic lipase related protein 1)
- MTTP (microsomal triglyceride transfer protein)
- APOB (apolipoprotein B)
- CES1 (carboxylesterase 1)
- APOA5 (apolipoprotein A5)
- APOA4 (apolipoprotein A4)
- CEL (carboxyl ester lipase)
- PNLIPRP2 (pancreatic lipase related protein 2 (gene/pseudogene))
- LIPE (lipase E, hormone sensitive type)
- LIPG (lipase G, endothelial type)
- PNPLA4 (patatin like domain 4, phospholipase and triacylglycerol lipase)
- DGAT2 (diacylglycerol O-acyltransferase 2)
- MOGAT2 (monoacylglycerol O-acyltransferase 2)
- PNLIP (pancreatic lipase)
- P4HB (prolyl 4-hydroxylase subunit beta)
- CD36 (CD36 molecule (CD36 blood group))
- APOE (apolipoprotein E)
- MOGAT3 (monoacylglycerol O-acyltransferase 3)
- LIPC (lipase C, hepatic type)
- PLB1 (phospholipase B1)
- LPL (lipoprotein lipase)
- CPT1A (carnitine palmitoyltransferase 1A)
- LIPA (lipase A, lysosomal acid type)
- PNPLA3 (patatin like domain 3, 1-acylglycerol-3-phosphate O-acyltransferase)
- DGAT1 (diacylglycerol O-acyltransferase 1)
- MGLL (monoglyceride lipase)
- MOGAT1 (monoacylglycerol O-acyltransferase 1)
- CPT1B (carnitine palmitoyltransferase 1B)
- CETP (cholesteryl ester transfer protein)
- LIPF (lipase F, gastric type)
- CPT2 (carnitine palmitoyltransferase 2)
